Splat_429, allen brain
Homo sapiens, Human Reference Atlas ASCT+B tables

Located in: gray matter of forebrain
Organ: allen brain
References: Siletti, Kimberly et al. 2022. "Transcriptomic diversity of cell types across the adult human brain." bioRxiv. https://doi.org/10.1101/2022.10.12.511898; https://doi.org/10.1101/2022.10.12.511898

Gene markers (3):
PRDM16 FREM2 MYO5B
